# regulation of olfactory learning

Organism: Caenorhabditis elegans
Source: Gene Ontology annotations
Aspect: biological process
Evidence codes: IMP mutant phenotype

Any process that modulates the rate, frequency, or extent of olfactory learning. Olfactory learning is any process in an organism in which a relatively long-lasting adaptive behavioral change occurs in response to (repeated) exposure to an olfactory cue.

Genes annotated directly (2):
- eol-1 (Decapping nuclease): involved in, IMP PMID:25274815
- snet-1 (Protein snet-1): involved in, IMP (has input nep-2) PMID:20929849

Identifier: GO:0090328
Parent terms: is a regulation of nervous system process; is a regulation of response to stimulus; is a regulation of behavior
Regulates: regulates olfactory learning
